regulation of cytoskeleton organization
Gallus gallus, Gene Ontology annotations

Any process that modulates the frequency, rate or extent of the formation, arrangement of constituent parts, or disassembly of cytoskeletal structures.

Identifier: GO:0051493
Synonyms: regulation of cytoskeleton organisation
Parent terms: is a regulation of organelle organization
Regulates: regulates cytoskeleton organization
Child terms with annotated genes: regulation of actin cytoskeleton organization (199); negative regulation of cytoskeleton organization (91); positive regulation of cytoskeleton organization (103); regulation of microtubule cytoskeleton organization (95)
Aspect: biological process
Evidence codes: IBA biological aspect of ancestor; IEA electronic annotation

Genes annotated directly (1):
- SPATA4 (spermatogenesis associated 4): involved in, IBA

Genes annotated directly: involved in, IEA (6):
CAPN6, CDK5R2, NEXN, PAK2, PLXNB3, SYDE1

Further genes annotated to more specific terms (300):
CAMSAP2, ADD1, NME7, HAX1, ACTN2, RGCC, SENP6, TGFB3, PFN2, PLEK, PICK1, EVL, HDGFRP3, TPX2, CLTC, LMOD1, MYLK, TMOD2, SSH1, SLAIN1, LMOD2, HNRNPU, MYO3A, MTOR, TESK1,
RND2, TENM1, CCNF, WASHC5, CARMIL1, TBCD, WHAMM, KAT2A, ABL1, PLK1, SPAST, ARPC5L, EPHA3, TUBB2B, WASF3L, PRUNE1, RND3, DLC1, FAM107A, HSPB1, ROCK2, PIK3R1, ARHGEF18, LMOD3, FES,
KIF21A, RCC1, TMEM67, ARHGAP28, IQGAP2, RHOC, PDGFRB, BAIAP2L1, WASF3, INPP5K, SCIN, LATS1, CAPZA1, RHPN1, CHMP5, STMN4, CDC42EP4, SH3PXD2B, ARFGEF1, CAPG, DCTN1, LOC419677, TRIM37, ARHGAP44, ARPC5,
MAPRE2, MAP1S, RAC2, ADD3, ARHGAP18, GPR65, CAPZB, MAPRE1, GBA2, STMN1, SPTBN1, CAV3, CRK, VILL, A0A8V0ZUU8, ARHGEF10, SWAP70, CAPZA3, EPHA1, VIL1, CEP97, SSH2, TGFB2, ARHGAP17, NF2,
A0A8V1AFM6, HRAS, TWF1, DIXDC1, DMTN, CTTN, HCK, PARK2, WDR63, TRPM2, MLST8, ABITRAM, SYNPO, LIMA1, TTBK2, ITGB3, CCSAP, CTNNA2, FHOD3, NAA20, APC2, VPS4B, CSF1R, LOC107056280, SIGLEC15,
TPR, CCDC84, C15orf62, MAPK15, MTPN, C9orf72, CDK2AP2, SERPINF2, GIT1, CKAP2, ARHGEF5, RALA, ARHGAP6, LOC121107545, RAB40B, BMP10, RAE1, NUP62CL, PPM1F, RHOG2, FCHSD2, BICD2, CLASP1, GSN, BAIAP2,
CDC42EP2, FLII, RHOBTB1, CLASP2, GMFB, DBNL, AKAP9, FHOD1, BMERB1, NCKAP1, BICD1, PHLDB2, BAIAP2L2, RHOA, TAOK1, NAT9, PTK2B, NRP1, CDC42EP1, WASF2, LOC121108481, PAK1, APC, CHMP7, SAXO6,
BORA, TACC3, CORO1B, CDK5RAP2, PAK3, SLAIN2, RBM14, SH3BP1, KANK4, TRIM36, CHMP2A, ARAP3, SKA3, MYOC, ARAP2, BAG4, PAFAH1B1, PLEKHH2, POC1B, TRAF3IP1, CHMP3, CHMP1B, ARHGEF2, CLIP1, LIMK1,
CAPZA2, CHMP4C, KANK1, FCHSD1, STMN3, CHMP2B, CIT, CIB1, SPTBN2, STMN2, SYNPO2L, SLIT2, PPM1E, NES, ARFIP1, CRACD, RHOD, A0A8V1AH72, FERMT2, STIL, BST1, RAC1, PRKCE, SASS6, MAP1A,
PDXP, CYRIA, GAS2L2, MAP6, TGFBR2, CYLD, ARHGEF16, RLTPR, CGNL1, EML3, ADD2, TMOD4, PFN3, ARFIP2, ITGB1BP1, INPP5J, ARF6, SSH3, MYO3B, MAPRE3, CDC42EP3, FNBP1L, HIP1R, FAM49B, CEP70,
TWF2, CYFIP2, ARHGEF10L, NCKAP1L, TMOD3, CDK10, HCLS1, CDH5, PRKAA2, TMOD1, KAT2B, RAPGEF3, FER, FAM179B, SVIL, MYL1, SKA1, DYNC1H1, CYFIP1, MYO3AL, PROX1, NUMA1, RPGR, KANK3, ATXN7,
ARHGEF26, RHPN2, DRG1, APOA1, SPTB, ECT2, CENPJ, NGEF, AP1AR, FGF13, CDC42, CCDC88A, ASAP3, DBN1, GNAI1, VASP, EFNA5, CAMSAP1, LOC107051263, LOC100859468, MAP1B, NAV3, LOC107056274, NCK1, SYNPO2
